# abnormal endoplasmic reticulum morphology

Organism: Rattus norvegicus
Source: Rat Genome Database, Mammalian Phenotype annotations

any structural anomaly of irregular network of unit membranes, visible only by electron microscopy, that occurs in the cytoplasm of many eukaryotic cells

Genes whose perturbation gives this phenotype (2):
- Myo5a (myosin VA): PMID:17185506
- Tg (thyroglobulin): PMID:11089535

Identifier: MP:0009378
Synonyms: abnormal ER morphology
Parent terms: is a abnormal intracellular organelle morphology
